BUTOCONAZOLE
Homo sapiens, Probes & Drugs

Targets (18):
- PGR (progesterone receptor): biochemical pActivity 5.04
- AR (androgen receptor): biochemical pActivity 5.04
- ESR1 (estrogen receptor 1): biochemical pActivity 4.7
- OPRK1 (opioid receptor kappa 1): biochemical pActivity 5.75
- SLC6A3 (solute carrier family 6 member 3): biochemical pActivity 4.7
- CACNA1C (calcium voltage-gated channel subunit alpha1 C): biochemical pActivity 4.77
- PTGS1 (prostaglandin-endoperoxide synthase 1): biochemical pActivity 4.85
- ERG11: inhibitor
- NR3C1 (nuclear receptor subfamily 3 group C member 1): biochemical pActivity 4.75
- L3MBTL1 (L3MBTL histone methyl-lysine binding protein 1): biochemical pActivity 4.4
- PDE4D (phosphodiesterase 4D): biochemical pActivity 4.96
- AGTR1 (angiotensin II receptor type 1): biochemical pActivity 4.52
- NR1I2 (nuclear receptor subfamily 1 group I member 2): biochemical pActivity 6.07
- CHRM3 (cholinergic receptor muscarinic 3): biochemical pActivity 4.68
- ADRA2B (adrenoceptor alpha 2B): biochemical pActivity 4.72
- ADORA3 (adenosine A3 receptor): biochemical pActivity 4.8
- AMPC: biochemical pActivity 5.45
- KCNH2 (potassium voltage-gated channel subfamily H member 2): biochemical pActivity 5.23
